POU4F2 human tf ARCHS4 coexpression
Homo sapiens, Enrichr library ARCHS4 TFs Coexp

Set type: genes whose expression correlates most with the named gene across public RNA-seq samples
Resource: http://amp.pharm.mssm.edu/archs4

Genes (299):
ABC13-47488600E17.1, AC003080.4, AC004129.9, AC005281.1, AC007272.3, AC007279.2, AC009336.19, AC017080.1, AC019050.1, AC026248.1, AC026954.6, AC073072.1, AC073072.7, AC073410.1, AC092573.2, AC107982.4, ACSF3, ACVR2A, ANKRD26P1, APLP1, ARHGAP24, ARHGAP33, ARL13B, ARMC10P1, ASZ1,
ATAT1, ATCAY, ATF4P4, ATP5PBP6, B3GAT3P1, BASP1, BCRP3, BMP8A, C11orf91, C14orf132, C1QL4, C5orf58, CACNA1G, CBLB, CCDC144CP, CCL3P1, CDC50B, CDCA4P4, CDK14, CDKN1C, CELF3, CEP350, CH17-124M20.1, CH17-260O16.1, CH17-60O17.11,
CHCHD2P6, CHCHD2P8, CIBAR1, CNTN2, COX7C, COXFA4, CRMP1, CTD-3193K9.1, CTNNA2, CUTA, DEMA1, DHX36, DKK2, DTD1, DTNB, DUSP12, DUSP26, EBF1, EBF2, EBF3, EDNRA, ELAVL2, ELAVL3, ELAVL4, EMILIN3,
ENPP6, EPHA5, FAABTP, FAM161A, FBXW12, FIG4, FIGN, FMO9P, FNDC5, FOXP2, FZD1, GALNT8, GDAP1L1, GNG3, GNL3LP1, GPKOW, GRIK1, GRM2, GSTA4, GTF2I, HCN3, HELLS, HMGB1P17, HNRNPUP1, HOXD1,
HOXD10, HOXD3, HOXD4, HOXD9, HS3ST5, HSDL1, HSPA12A, HSPE1P18, HSPE1P9, IGHVII-23-1, IGHVII-44-2D, INA, INPP4A, INSM1, JPH4, KALRN, KANK4, KB-1582A10.1, KCNH8, KIF3A, KLF2P1, KLHL35, KRT40, LNP1, LRP12,
LRP8, LRRC4C, LSM3P3, LSM3P5, MAB21L1, MAB21L2, MANEAL, MAPK11, MARCHF11, MARCKSL1, MATCAP1, MED19, MEIS3, MEOX2, METTL21AP1, MIX23P1, MOCS3, MSANTD3-TMEFF1, MYEF2, NACA3P, NCAM1, NEFL, NLRP3P1, NOVA1, NPFF,
NR2F1, NREP, NRN1, NXPH4, P2RX5-TAX1BP3, PAPSS1, PARP11, PARP6, PBX3, PCDH8, PCDHA12, PDGFRL, PDZD7, PGM2L1, PHB1P5, PHF21B, PIK3R3, PKDCC, PKIA, PLCL1, PNKDP1, PNMA5, POU3F4, POU4F1, PPIAP1,
PPIHP1, PRDM6, PRKAR2A, PRUNE1P1, PTMS, PTPN9, PURG, RAB15, RAB40C, RGMB, RGS20, ROBO3, RP1-190J20.2, RP11-10G12.1, RP11-147K6.1, RP11-157G21.2, RP11-162A23.5, RP11-215D10.1, RP11-216N21.2, RP11-236P24.1, RP11-255I10.1, RP11-263K4.1, RP11-320L11.2, RP11-322E11.1, RP11-325E5.4,
RP11-399N22.3, RP11-416L21.1, RP11-438P9.1, RP11-463H24.1, RP11-489M13.1, RP11-494M8.1, RP11-501C14.9, RP11-52B19.1, RP11-573G6.2, RP11-586D19.1, RP11-58K22.2, RP11-697H10.1, RP11-713C19.2, RP11-792A8.3, RP11-84O12.2, RP11-93K22.1, RP13-685P2.8, RP3-355L5.3, RP4-778K6.1, RP5-837I24.5, RPA3, RPL10P14, RPL12P17, RPL12P25, RPL12P43,
RPL13AP23, RPL17P11, RPL17P2, RPL17P37, RPL34P34, RPL36AP45, RPL36P16, RPL38P3, RPL7AP25, RPL7AP71, RPLP2P1, RPS15AP5, RPS15AP9, RPS16P8, RPS23P5, RPS23P9, RPS24P18, RPS24P7, RPS27P14, RPS3AP53, RPS4XP18, RPS6KL1, SCN11A, SCN4B, SEPTIN3,
SIX1, SLC17A6, SLC22A17, SLC27A1, SLC6A3, SLITRK2, SMARCE1P6, SMIM18, SOSTDC1, SOX12, SPRYD4, SPX, SRRM3, STAG3, STMN2, TAGLN3, TFAP2B, TGFB2, THOC5, TLE1, TM7SF2, TMEM163, TMEM223, TMTC2, TOX,
TPT1P5, TRAV38-1, TRIM67, TRPC7, TUBA1A, TUBB2B, TUBB3, UBA52P5, UNCX, UQCC5, UROS, WIF1, ZFHX4, ZNF300, ZNF48, ZNF525, ZNF536, ZNF579, ZNF608, ZNF652P1, ZNF672, ZNF771, ZNF785, ZNF92
